negative regulation of Golgi to plasma membrane protein transport
Sus scrofa, Gene Ontology annotations

Any process that stops, prevents, or reduces the frequency, rate or extent of the transport of proteins from the Golgi to the plasma membrane.

Identifier: GO:0042997
Synonyms: down regulation of Golgi to plasma membrane protein transport; down-regulation of Golgi to plasma membrane protein transport; downregulation of Golgi to plasma membrane protein transport
Parent terms: is a regulation of Golgi to plasma membrane protein transport; is a negative regulation of protein transport; is a negative regulation of protein localization to plasma membrane
Regulates: negatively regulates Golgi to plasma membrane protein transport
Aspect: biological process
Evidence codes: IBA biological aspect of ancestor; IEA electronic annotation

Genes annotated directly (3):
- LYPLAL1 (lysophospholipase like 1): involved in, IBA
- PKDCC (protein kinase domain containing, cytoplasmic): involved in, IEA
- LYPLA1 (lysophospholipase 1): involved in, IBA
